# Brain - Frontal Cortex (BA9) Male 50-59

Organism: Homo sapiens
Source: Enrichr library GTEx Tissues V8 2023
Set type: genes expressed above or below average in a tissue or tissue sample
Resource: https://gtexportal.org/home/

Up-regulated or higher (100):
- AGBL4 (AGBL carboxypeptidase 4)
- AK5 (adenylate kinase 5)
- ANKRD24 (ankyrin repeat domain 24)
- ATRNL1 (attractin like 1)
- BHLHA9 (basic helix-loop-helix family member a9)
- C11orf87 (chromosome 11 open reading frame 87)
- C3orf80 (chromosome 3 open reading frame 80)
- CABP1 (calcium binding protein 1)
- CAMK2A (calcium/calmodulin dependent protein kinase II alpha)
- CBLN2 (cerebellin 2 precursor)
- CCK (cholecystokinin)
- CHN1 (chimerin 1)
- CLEC2L (C-type lectin domain family 2 member L)
- CNTNAP2 (contactin associated protein 2)
- COL26A1 (collagen type XXVI alpha 1 chain)
- CREG2 (cellular repressor of E1A stimulated genes 2)
- CTXN3 (cortexin 3)
- DLGAP1 (DLG associated protein 1)
- DPP10 (dipeptidyl peptidase like 10)
- EIF4E1B (eukaryotic translation initiation factor 4E family member 1B)
- ELAVL4 (ELAV like RNA binding protein 4)
- ENC1 (ectodermal-neural cortex 1)
- EPHX4 (epoxide hydrolase 4)
- FAM163B (family with sequence similarity 163 member B)
- FAM81A (family with sequence similarity 81 member A)
- FREM3 (FRAS1 related extracellular matrix 3)
- FRMPD4 (FERM and PDZ domain containing 4)
- FXYD7 (FXYD domain containing ion transport regulator 7)
- GABBR2 (gamma-aminobutyric acid type B receptor subunit 2)
- GABRA1 (gamma-aminobutyric acid type A receptor subunit alpha1)
- GABRG2 (gamma-aminobutyric acid type A receptor subunit gamma2)
- GAP43 (growth associated protein 43)
- GLRB (glycine receptor beta)
- GRIA3 (glutamate ionotropic receptor AMPA type subunit 3)
- GRIN2A (glutamate ionotropic receptor NMDA type subunit 2A)
- HAPLN4 (hyaluronan and proteoglycan link protein 4)
- HCN1 (hyperpolarization activated cyclic nucleotide gated potassium channel 1)
- HECW1 (HECT, C2 and WW domain containing E3 ubiquitin protein ligase 1)
- HS6ST3 (heparan sulfate 6-O-sulfotransferase 3)
- HTR2A (5-hydroxytryptamine receptor 2A)
- HTR3B (5-hydroxytryptamine receptor 3B)
- KCNC2 (potassium voltage-gated channel subfamily C member 2)
- KCNH5 (potassium voltage-gated channel subfamily H member 5)
- KCNS1 (potassium voltage-gated channel modifier subfamily S member 1)
- KCNS2 (potassium voltage-gated channel modifier subfamily S member 2)
- KCNV1 (potassium voltage-gated channel modifier subfamily V member 1)
- KCTD16 (potassium channel tetramerization domain containing 16)
- KIAA1549L (KIAA1549 like)
- LINGO1 (leucine rich repeat and Ig domain containing 1)
- LMO4 (LIM domain only 4)
- LRFN2 (leucine rich repeat and fibronectin type III domain containing 2)
- LRFN5 (leucine rich repeat and fibronectin type III domain containing 5)
- LRRTM4 (leucine rich repeat transmembrane neuronal 4)
- MAPK10 (mitogen-activated protein kinase 10)
- MCHR2 (melanin concentrating hormone receptor 2)
- MGAT5B (alpha-1,6-mannosylglycoprotein 6-beta-N-acetylglucosaminyltransferase B)
- MPPED1 (metallophosphoesterase domain containing 1)
- NAP1L2 (nucleosome assembly protein 1 like 2)
- NAPB (NSF attachment protein beta)
- NCALD (neurocalcin delta)
- NECAB1 (N-terminal EF-hand calcium binding protein 1)
- NEFL (neurofilament light chain)
- NEFM (neurofilament medium chain)
- NELL1 (neural EGFL like 1)
- NELL2 (neural EGFL like 2)
- NEUROD6 (neuronal differentiation 6)
- NLK (nemo like kinase)
- NPBWR2 (neuropeptides B and W receptor 2)
- OLFM1 (olfactomedin 1)
- OLFM3 (olfactomedin 3)
- OPRD1 (opioid receptor delta 1)
- OR14I1 (olfactory receptor family 14 subfamily I member 1)
- PHF24 (PHD finger protein 24)
- POU6F2 (POU class 6 homeobox 2)
- PRKAR1B (protein kinase cAMP-dependent type I regulatory subunit beta)
- PTPRT (protein tyrosine phosphatase receptor type T)
- R3HDM1 (R3H domain containing 1)
- RAB6B (RAB6B, member RAS oncogene family)
- RGS4 (regulator of G protein signaling 4)
- RIMS3 (regulating synaptic membrane exocytosis 3)
- RORB (RAR related orphan receptor B)
- RPH3A (rabphilin 3A)
- RTP1 (receptor transporter protein 1)
- SCN1A (sodium voltage-gated channel alpha subunit 1)
- SERPINI1 (serpin family I member 1)
- SGTB (small glutamine rich tetratricopeptide repeat co-chaperone beta)
- SLC4A10 (solute carrier family 4 member 10)
- SNCB (synuclein beta)
- SULT4A1 (sulfotransferase family 4A member 1)
- SYP (synaptophysin)
- SYT1 (synaptotagmin 1)
- SYT13 (synaptotagmin 13)
- SYT16 (synaptotagmin 16)
- TBR1 (T-box brain transcription factor 1)
- TESPA1 (thymocyte expressed, positive selection associated 1)
- TMEM132D (transmembrane protein 132D)
- VSNL1 (visinin like 1)
- VSTM2A (V-set and transmembrane domain containing 2A)
- YWHAH (tyrosine 3-monooxygenase/tryptophan 5-monooxygenase activation protein eta)
- ZNF365 (zinc finger protein 365)
